# MP:0000792 abnormal cortical marginal zone morphology

Organism: Mus musculus
Source: Enrichr library MGI Mammalian Phenotype 2017
Set type: genes associated with a phenotype

Genes (10):
Apaf1, Marcks, Celsr3, Mapk8ip3, Arx, Reln, Trp73, Dab1, Napa, Foxc1
